Organism: Escherichia coli K-12
Source: Gene Ontology annotations
Aspect: molecular function
Evidence codes: EXP inferred from experiment; IBA biological aspect of ancestor; IDA direct assay; IEA electronic annotation

Genes annotated directly (1):
- tyrS: enables, EXP PMID:10572925; IDA PMID:1096941; EXP PMID:11006270; EXP PMID:4292198; 4 more

GO term: tyrosine-tRNA ligase activity
Catalysis of the reaction: L-tyrosine + ATP + tRNA(Tyr) = L-tyrosyl-tRNA(Tyr) + AMP + diphosphate + 2 H+.
Identifier: GO:0004831
Synonyms: tyrosyl-tRNA synthetase activity
Parent terms: is a aminoacyl-tRNA ligase activity
